# protein-DNA covalent cross-linking repair (GO:0106300)

Organism: Mus musculus
Source: miEAA, GO Annotations indirect mature

microRNAs (3):
- mmu-miR-149-5p
- mmu-miR-5101
- mmu-miR-19b-3p
